Organism: Homo sapiens
Source: Harmonizome dataset HMDB Metabolites of Enzymes
Set type: metabolite
Association: protein-metabolite associations by manual literature curation
Measurement: association by literature curation

Genes (34):
APOA4, DGAT2, LIPE, LIPF, CPT1B, MOGAT2, PNPLA4, DGAT1, CEL, PNPLA3, PLB1, CETP, CPT1A, CPT2, LIPC, MOGAT1, PNLIPRP2, APOB, MOGAT3, APOE, APOA1, LPL, CD36, MTTP, LIPG,
P4HB, MGLL, APOC3, PNLIPRP1, SLC27A1, CES1, LIPA, APOA5, PNLIP

Set: TG(20:3(5Z,8Z,11Z)/20:2n6/18:4(6Z,9Z,12Z,15Z))
Link: http://www.hmdb.ca/metabolites/HMDB51187
